normal protein localization to heterochromatin at centromere outer repeat
Schizosaccharomyces pombe, PomBase single-locus phenotype annotations

A cell phenotype observed in the vegetative growth phase of the life cycle in which the localization of a protein to heterochromatin at centromere outer repeat regions is normal (i.e. indistinguishable from wild type).

Identifier: FYPO:0002389
Synonyms: normal protein localisation to chromatin at centromere outer repeat; normal protein localisation to heterochromatin at centromere outer repeat; normal protein localization at centromere otr; normal protein localization at centromeric outer repeat region; normal protein localization to centromere outer repeat heterochromatin; normal protein localization to chromatin at centromere otr
Parent terms: is a normal protein localization to centromeric heterochromatin

Genes whose perturbation gives this phenotype (23):
- mlo3 (RNA-binding protein Mlo3): mlo3delta (deletion, Chromatin immunoprecipitation experiment) PMID:30652128
- tor1 (TORC2 serine/threonine protein kinase Tor1): tor1delta (deletion, Chromatin immunoprecipitation experiment) PMID:29632066
- cul4 (CLRC complex subunit, cullin 4): cul4-1 (fusion_or_chimera, Not assayed or wild type, Chromatin immunoprecipitation experiment) PMID:16127433
- clr3 (class 2 histone deacetylase Clr3): clr3delta (deletion, Chromatin immunoprecipitation experiment) PMID:17289569
- clr4 (histone lysine H3-K9 methyltransferase (Suv39) Clr4): clr4delta (deletion, Chromatin immunoprecipitation experiment) PMID:23936074; clr4delta (deletion, Chromatin immunoprecipitation experiment) PMID:33378674; clr4delta (deletion, Chromatin immunoprecipitation experiment) PMID:21151114
- tfs1 (transcription elongation factor Tfs1): tfs1delta (deletion, Chromatin immunoprecipitation experiment) PMID:30652128
- rpt4 (proteasome regulatory subunit Rpt4): rpt4-1 (amino_acid_mutation, Not assayed or wild type, Chromatin immunoprecipitation experiment) PMID:29214404
- epe1 (Jmjc domain-containing protein Epe1): epe1delta (deletion, Chromatin immunoprecipitation experiment) PMID:30652128
- poz1 (protein Poz1): poz1delta (deletion, Chromatin immunoprecipitation experiment) PMID:24240238; poz1-W209A (amino_acid_mutation, Not assayed or wild type, Chromatin immunoprecipitation experiment) PMID:24240238
- psc3 (mitotic cohesin complex non-SMC subunit Psc3): psc3-4T (unknown, Not assayed or wild type, microscopy) PMID:11780129
- hrp3 (CHD family chromatin remodeller Hrp3): hrp3delta (deletion, Chromatin immunoprecipitation experiment) PMID:22990236
- psm3 (cohesin subunit Psm3): psm3-K105N,K106N (amino_acid_mutation, Not assayed or wild type, Chromatin immunoprecipitation experiment) PMID:21300781
- cbp1 (ARS-binding protein Cbp1): cbp1delta (deletion, Chromatin immunoprecipitation experiment) PMID:30155942
- hht2 (histone H3 h3.2): hht2-K4R (amino_acid_mutation, Not assayed or wild type, Chromatin immunoprecipitation experiment) PMID:20299449
- cid14 (TRAMP complex poly(A) polymerase subunit Cid14): cid14delta (deletion, Chromatin immunoprecipitation experiment) PMID:17512405; cid14delta (deletion, Chromatin immunoprecipitation experiment) PMID:30652128
- eso1 (mitotic cohesin N-acetyltransferase/DNA polymerase eta Eso1 fusion protein): eso1-G799D (amino_acid_mutation, Not assayed or wild type, Chromatin immunoprecipitation experiment) PMID:21300781
- hht3 (histone H3 h3.3): hht3-K9M,K14R (amino_acid_mutation, Not assayed or wild type, Chromatin immunoprecipitation experiment) PMID:34010645; hht3-K9M,S10D (amino_acid_mutation, Not assayed or wild type, Chromatin immunoprecipitation experiment) PMID:27648579
- sfh1 (RSC complex subunit Sfh1): sfh1-13 (amino_acid_mutation, Not assayed or wild type, Chromatin immunoprecipitation experiment) PMID:30155942
- nht1 (Ino80 complex HMG box subunit Nht1): nht1delta (deletion, Chromatin immunoprecipitation experiment) PMID:33378674
- swi6 (heterochromatin (HP1) family chromodomain protein Swi6): swi6delta (deletion, Chromatin immunoprecipitation experiment) PMID:19111658
- iec5 (Ino80 complex subunit Iec5): iec5delta (deletion, Chromatin immunoprecipitation experiment) PMID:33378674
- ago1 (argonaute): ago1-F276A (amino_acid_mutation, Not assayed or wild type, Chromatin immunoprecipitation experiment) PMID:17310250
- iec1 (Ino80 complex subunit Iec1): iec1delta (deletion, Chromatin immunoprecipitation experiment) PMID:33378674
